# PIP(16:0/20:2(11Z,14Z))

Organism: Homo sapiens
Source: Harmonizome dataset HMDB Metabolites of Enzymes
Set type: metabolite
Association: protein-metabolite associations by manual literature curation
Measurement: association by literature curation

Genes (80):
- PLA1A (phospholipase A1 member A)
- PLCD4 (phospholipase C delta 4)
- PITPNA (phosphatidylinositol transfer protein alpha)
- PLCB2 (phospholipase C beta 2)
- PIGV (phosphatidylinositol glycan anchor biosynthesis class V)
- PITPNB (phosphatidylinositol transfer protein beta)
- PLSCR5 (phospholipid scramblase family member 5)
- PISD (phosphatidylserine decarboxylase)
- PIGZ (phosphatidylinositol glycan anchor biosynthesis class Z (Gwada blood group))
- ATP10B (ATPase phospholipid transporting 10B (putative))
- PIK3CG (phosphatidylinositol-4,5-bisphosphate 3-kinase catalytic subunit gamma)
- PLCH1 (phospholipase C eta 1)
- INPPL1 (inositol polyphosphate phosphatase like 1)
- ACAP1 (ArfGAP with coiled-coil, ankyrin repeat and PH domains 1)
- PLSCR2 (phospholipid scramblase 2)
- PIGX (phosphatidylinositol glycan anchor biosynthesis class X)
- PTDSS1 (phosphatidylserine synthase 1)
- PITPNC1 (phosphatidylinositol transfer protein cytoplasmic 1)
- PIK3CD (phosphatidylinositol-4,5-bisphosphate 3-kinase catalytic subunit delta)
- ATP8A1 (ATPase phospholipid transporting 8A1)
- ASAP1 (ArfGAP with SH3 domain, ankyrin repeat and PH domain 1)
- ATP8B2 (ATPase phospholipid transporting 8B2)
- PIGY (phosphatidylinositol glycan anchor biosynthesis class Y)
- ATP10D (ATPase phospholipid transporting 10D (putative))
- ATP9A (ATPase phospholipid transporting 9A)
- PLSCR3 (phospholipid scramblase 3)
- PLTP (phospholipid transfer protein)
- PLCD1 (phospholipase C delta 1)
- PLSCR1 (phospholipid scramblase 1)
- ATP8B3 (ATPase phospholipid transporting 8B3)
- PLCE1 (phospholipase C epsilon 1)
- PIGB (phosphatidylinositol glycan anchor biosynthesis class B)
- PLSCR4 (phospholipid scramblase 4)
- PLCG2 (phospholipase C gamma 2)
- PIGU (phosphatidylinositol glycan anchor biosynthesis class U)
- TPTE2 (transmembrane phosphoinositide 3-phosphatase and tensin homolog 2)
- PIP4P1 (phosphatidylinositol-4,5-bisphosphate 4-phosphatase 1)
- PIK3CA (phosphatidylinositol-4,5-bisphosphate 3-kinase catalytic subunit alpha)
- PLCZ1 (phospholipase C zeta 1)
- PIGG (phosphatidylinositol glycan anchor biosynthesis class G (EMM blood group))
- PLCXD3 (phosphatidylinositol specific phospholipase C X domain containing 3)
- PIGL (phosphatidylinositol glycan anchor biosynthesis class L)
- PIGC (phosphatidylinositol glycan anchor biosynthesis class C)
- PIGS (phosphatidylinositol glycan anchor biosynthesis class S)
- PIGQ (phosphatidylinositol glycan anchor biosynthesis class Q)
- ATP10A (ATPase phospholipid transporting 10A (putative))
- PIGF (phosphatidylinositol glycan anchor biosynthesis class F)
- PITPNM1 (phosphatidylinositol transfer protein membrane associated 1)
- PLCG1 (phospholipase C gamma 1)
- ATP11A (ATPase phospholipid transporting 11A)
- PLCH2 (phospholipase C eta 2)
- PIGN (phosphatidylinositol glycan anchor biosynthesis class N)
- PLCXD2 (phosphatidylinositol specific phospholipase C X domain containing 2)
- PIGT (phosphatidylinositol glycan anchor biosynthesis class T)
- PLCD3 (phospholipase C delta 3)
- PIGH (phosphatidylinositol glycan anchor biosynthesis class H)
- PLCB4 (phospholipase C beta 4)
- PIGA (phosphatidylinositol glycan anchor biosynthesis class A)
- PTEN (phosphatase and tensin homolog)
- ATP8B1 (ATPase phospholipid transporting 8B1)
- PIK3C3 (phosphatidylinositol 3-kinase catalytic subunit type 3)
- ATP8A2 (ATPase phospholipid transporting 8A2)
- PIP4P2 (phosphatidylinositol-4,5-bisphosphate 4-phosphatase 2)
- PIK3CB (phosphatidylinositol-4,5-bisphosphate 3-kinase catalytic subunit beta)
- CAVIN2 (caveolae associated protein 2)
- PTDSS2 (phosphatidylserine synthase 2)
- ATP8B4 (ATPase phospholipid transporting 8B4 (putative))
- INPP5D (inositol polyphosphate-5-phosphatase D)
- PLCB1 (phospholipase C beta 1)
- PLCXD1 (phosphatidylinositol specific phospholipase C X domain containing 1)
- PLEKHA8 (pleckstrin homology domain containing A8)
- PIGM (phosphatidylinositol glycan anchor biosynthesis class M)
- PLCB3 (phospholipase C beta 3)
- ATP11B (ATPase phospholipid transporting 11B (putative))
- PIGO (phosphatidylinositol glycan anchor biosynthesis class O)
- PITPNM3 (PITPNM family member 3)
- ATP11C (ATPase phospholipid transporting 11C (ATP11C blood group))
- PREX1 (phosphatidylinositol-3,4,5-trisphosphate dependent Rac exchange factor 1)
- PITPNM2 (phosphatidylinositol transfer protein membrane associated 2)
- PIGW (phosphatidylinositol glycan anchor biosynthesis class W)

Link: http://www.hmdb.ca/metabolites/HMDB09928
